iModulon: Cytochrome bo3 iModulon
Species: Escherichia coli K-12 MG1655
Database: iModulonDB, dataset modulome
Regulator: Fur+GadE+HprR+Fis+CusR+Fnr+ArcA+Cra+Crp+PdhR
Function: Cytochrome bo3; high oxygen quinol:oxygen oxidoreductase; aerobic respiration
Category: Energy Metabolism
Overlap with the known regulon: precision 100%, recall 100%
Method: independent component analysis of an RNA expression compendium
Expression variance explained: 0.17%

Member genes:
- cyoE (b0428): heme O synthase [Coenzyme transport and metabolism]
- cyoD (b0429): cytochrome bo3 ubiquinol oxidase subunit 4 [Energy production and conversion]
- cyoC (b0430): cytochrome bo3 ubiquinol oxidase subunit 3 [Energy production and conversion]
- cyoB (b0431): cytochrome bo3 ubiquinol oxidase subunit 1 [Energy production and conversion]
- cyoA (b0432): cytochrome bo3 ubiquinol oxidase subunit 2 [Energy production and conversion]
